Organism: Bos taurus
Source: Gene Ontology annotations
Aspect: molecular function
Evidence codes: IEA electronic annotation

Genes annotated directly (1):
- ASPDH: enables, IEA

GO term: L-aspartate dehydrogenase [NAD(P)+] activity
Catalysis of the reaction: Catalysis of the reaction: L-aspartate + NAD(P)+ + H2O = oxaloacetate + NH4+ + NADPH + H+.
Identifier: GO:0033735
Parent terms: is a amino-acid dehydrogenase [NAD(P)+] activity
